Vocal cord polyp
Homo sapiens, Human Phenotype Ontology gene annotations

A small growth on a vocal cord that may appear as pedunculated or sessile and have varying size, shape, and color.

Identifier: HP:0032041
Parent terms: is a Abnormal vocal cord morphology

Genes with this phenotype in their diseases (1):
- RAI1 (retinoic acid induced 1): Smith-Magenis syndrome (ORPHA:819, frequent)
